Gene set: secretory meningioma
Species: Homo sapiens
Database: Harmonizome dataset DISEASES Text-mining Gene-Disease Association Evidence Scores
Set type: disease
Association: gene-disease associations from automated text-mining of biomedical literature
Measurement: association by text-mining

Genes (12):
TRAF7, KRT7, NF2, KLF4, MIB1, KRT8, MKI67, LGALS3, FUT4, KRT20, HLA-C, PGR
